# 21 Positive hits from CRISPR screen from Hoffmann et al. (PMID 32935098) in Huh-7.5 cells at 37 deg C

Organism: Homo sapiens
Source: Enrichr library COVID-19 Related Gene Sets 2021
Set type: gene sets from coronavirus studies: infection signatures, host interactors and screen hits
Resource: https://maayanlab.cloud/covid19/

Genes (20):
ANAPC5, MEPCE, RHOA, RAB14, CSDE1, RAB10, LARP7, HS2ST1, RAB2A, DCAF7, ALG8, SCAP, ALG5, EMC1, EIF4E2, PRIM1, TSLIG3A, CUL2, CSNK2B, PSMD4

Study: PMID:32935098
